Set: hsa-miR-4650-5p
Species: Homo sapiens
Database: Harmonizome dataset TargetScan Predicted Conserved microRNA Targets
Link: http://www.targetscan.org/cgi-bin/targetscan/vert_70/targetscan.cgi?mirg=hsa-miR-4650-5p
Set type: microRNA
Association: target gene-microRNA associations predicted using conserved miRNA seed sequences
Measurement: association by computational motif search

Genes (292):
CEP162, B3GNT1, TMEM51, TRIM9, YTHDC2, PRKCA, METTL6, LHFPL5, ILRUN, SLC43A1, PIGV, DNAJC5B, CALM3, ESAM, ZC3H10, PRKG1, GRIPAP1, SLC35A4, PCDH10, CALCOCO2, LPGAT1, EZR, TTYH3, NEO1, ERBB2,
TUBB3, PMEPA1, CDC25B, PPP1R1B, JOSD1, LSMEM2, SRL, PPP1CC, SRCAP, GTF3C2, ATOH8, COL4A3, VWA5B1, PSD, RTN2, STRN, C20orf203, HIP1R, RGS3, GRIN1, WTAP, SAMHD1, CALR, KCNH3, RNF40,
FBXO41, AMN1, MRPL49, FGF14, SLC12A5, GPR68, RAI1, ZNF664, CTSD, PPT1, RBM20, IKBKG, CASTOR1, CAVIN1, GABBR2, CLASP1, HECTD3, ADRA2A, IGF2BP1, DLST, EVI5L, PEG10, PCTP, SELENOT, CPLX3,
SYT7, VRK3, ZDHHC3, PAQR7, SNN, CAMK2N2, DIAPH1, PLXNC1, SCARA5, SH2B3, PITPNM2, C16orf90, NSD2, CPLX2, HOXA2, SLC29A4, TBCEL, CACNA1S, RTF1, GALNT4, POC1B-GALNT4, HRH1, GGACT, WIF1, FNDC5,
BRD4, PPP1R16B, CBFA2T2, ADGRL2, SNX11, USP9X, NAMPT, SETD6, SSR1, POU2F1, KALRN, IKBKE, CELF2, RBFOX2, TLN2, NEK9, SHB, ZNF652, SEMA5A, FAM222A, BICDL1, ATG16L2, SLC7A6, GOLM2, MAVS,
CAP1, SYT11, RAD50, EPOP, AMOT, PHF19, SEPTIN3, BTG2, RELT, CAMKK1, PKM, CALML4, PSKH1, TSHZ1, NREP, LYRM1, TCEANC2, FJX1, EPB41L1, MBD6, RAB4B, FBXL20, USP27X, MAPK9, GNB1,
TSPAN11, GPR153, RBMS2, SLC35C1, PLAU, BDNF, RNF41, PICK1, KCTD11, OTUD3, USP2, MAP1LC3A, ZBTB40, ETV4, HOXB13, L3MBTL4, TPBGL, PFKFB2, TBC1D10B, SLC7A8, ACVRL1, MEIS1, P2RX1, SYP, C12orf43,
FMNL3, SEC14L2, SRA1, TMEM132B, UBFD1, ELAVL3, BSN, CYB5R5, SIDT2, TCF7, WDCP, DYRK1B, CCSER1, SLCO3A1, SMARCD1, C19orf44, WDR82, LMOD1, FGF9, PDXP, SPATA2, GGT7, MIEF1, LYPD6, CENPBD1P,
MAF, CD84, MLLT6, TRMT44, PAX8, LCNL1, SYNC, ISY1, NXPH3, SNPH, ZNFX1, CDC50B, SRC, JCAD, POLDIP2, ZNF280B, NFATC4, NUAK1, ATG7, PHC2, SREBF2, MBD1, GRM5, HDAC7, PTP4A1,
CYB561, ARID1A, CSRNP3, CARNS1, EMX1, ECE1, PRKACA, TXLNA, TRNP1, COPS7B, SENP1, ZBTB24, DND1, FKBP8, KIAA1549L, KCNH4, PDCD6IP, MAFK, RBBP4, POU2AF1, KLHDC10, PTGS1, PTPN5, CLCN5, MYLK2,
LHX6, NAB2, LRRC8A, LYPLA2, GDPD5, PPP1R14B, ZBTB7B, LUZP1, SNX27, ASIC4, ZC3H12A, PRKCE, VIPR1, ARHGAP27, MLEC, KSR2, MAPT, RNF157, PSMF1, DUSP8, MTHFR, SPRY3, CHD2, DDX6, MYLK3,
SORCS3, ZER1, TFCP2L1, KRT80, FZD3, TAL1, ATF7, ERP44, IFFO2, COLGALT2, IGFBP5, NALF2, KLF3, OLFML2A, UCK2, STX7, NTN1
